negative regulation of osteoclast development
Gallus gallus, Gene Ontology annotations

Any process that stops, prevents or reduces the frequency, rate or extent of osteoclast development.

Identifier: GO:2001205
Synonyms: negative regulation of osteoclast cell development
Parent terms: is a negative regulation of osteoclast differentiation; is a regulation of osteoclast development
Regulates: negatively regulates osteoclast development
Aspect: biological process
Evidence codes: IEA electronic annotation

Genes annotated directly (3):
- FBN1 (fibrillin 1): involved in, IEA
- FBXW7 (F-box and WD repeat domain containing 7): involved in, IEA
- LOC419074 (F-box/WD repeat-containing protein 7): involved in, IEA
